protein K27-linked ubiquitination
Gallus gallus, Gene Ontology annotations

A protein ubiquitination process in which a polymer of ubiquitin, formed by linkages between lysine residues at position 27 of the ubiquitin monomers, is added to a protein.

Identifier: GO:0044314
Synonyms: protein K27-linked polyubiquitination
Parent terms: is a protein polyubiquitination
Aspect: biological process
Evidence codes: IEA electronic annotation; ISS sequence or structural similarity

Genes annotated directly (1):
- RNF5 (ring finger protein 5): involved in, ISS

Genes annotated directly: involved in, IEA (8):
- RNF126 (ring finger protein 126)
- MARCHF5 (membrane associated ring-CH-type finger 5)
- UBR4 (ubiquitin protein ligase E3 component n-recognin 4)
- AMFR (autocrine motility factor receptor)
- PARK2 (parkin RBR E3 ubiquitin protein ligase)
- RNF6 (ring finger protein 6)
- RBX1 (ring-box 1)
- UBE2T (ubiquitin conjugating enzyme E2 T)
